# increased protein level during meiosis II

Organism: Schizosaccharomyces pombe
Source: PomBase single-locus phenotype annotations

A cell phenotype in which the amount of protein measured in a cell during the second meiotic nuclear division is higher than normal. Total protein or a specific protein may be affected.

Genes whose perturbation gives this phenotype (4):
- srw1 (substrate-specific mitotic G1 APC coactivator Srw1/Ste9): srw1+ (wild_type, Knockdown, Western blot assay) PMID:21389117
- dma1 (mitotic spindle checkpoint ubiquitin ligase Dma1): dma1delta (deletion, microscopy) PMID:20826461
- fzr3 (meiotic fizzy-related APC coactivator Fzr3): fzr3delta (deletion, Western blot assay) PMID:21389117
- fzr2 (meiotic fizzy-related APC coactivator Fzr2): fzr2delta (deletion, Western blot assay) PMID:21389117

Identifier: FYPO:0005414
Synonyms: increased protein level during second meiotic nuclear division
Parent terms: is a increased protein level during meiosis
Child terms with annotated genes: increased protein level during meiotic anaphase II (3)
